Organism: Homo sapiens
Source: Harmonizome
Gene-disease associations sourced from curated repositories, GWAS catalogues, animal models and the scientific literature

EYA1, KCNQ4, SIX1, SIX2 (Branchiotic Syndrome)
CAPN5 (Peripheral Retinal Neovascularization)
DHCR24, DHCR7 (Desmosterolosis; Desmosterolosis is a very rare sterol biosynthesis disorder (see this term) characterized by multiple congenital anomalies, failure to thrive and intellectual disability, with elevated levels of desmosterol. (Orphanet Rare Disease Ontology, Orphanet_35107))
GJA1 (Basaran Yilmaz Syndrome)
NSDHL (Ck Syndrome)
AQP4 (Multiple Sclerosis In Children)
BCL2, FOXO1 (Angiomyofibroblastoma)
RECQL4, TNF, TWIST1 (Baller-Gerold Syndrome; OMIM mapping confirmed by DO. [SN]. (Human Disease Ontology, DOID_0050654))
ABCD1, POMC (Dysfunction Adrenal)
BMP4, LZTS2 (Non-Neoplastic Urinary System Disorder)
GNAS, SPRED1 (Multiple Non-Ossifying Fibromatosis)
LRRC2, PTPN11, TBCC, CRIPTO (Forebrain Defects)
ACOT12 (Resectable Malignant Liver Neoplasm)
PLAU (Heart Rupture, Post-Infarction)
ARTN, LTC4S, TLR3 (Non-Neoplastic Peripheral Nervous System Disorder)
PHEX, SLC34A3 (Renal Tubular Defect)
CALCA (C Cell Tumor)
CAT, HP, TALDO1 (Acatalasia)
DNASE1L3, MECP2 (Synesthesia)
GLI2, SMO (Culler-Jones Syndrome)
ACE (Oligohydramnios Sequence)
APOE, ICAM1, NQO1 (Mercury Poisoning)
AR (Incomplete Testicular Feminization Syndrome)
MMAA, MMAB (Adenosylcobalamin Synthesis Defect)
COX8A, EPHB2, RUNX1 (Inherited Platelet Disorder)
UBXN11 (General Disorders And Administration Site Conditions)
LRP6, MTHFD1L, MTHFR, PAX3, VANGL2, ZIC3 (Neural Tube Defects X-Linked)
BSND (Sensorineural Deafness With Mild Renal Dysfunction)
G6PC3 (Dursun Syndrome)
EGFR (Progressive Non-Small Cell Lung Cancer)

Collection: DisGeNET Gene-Disease Associations
